TG(16:0/16:0/18:1(9Z))[iso3]
Homo sapiens, Harmonizome dataset HMDB Metabolites of Enzymes

Link: http://www.hmdb.ca/metabolites/HMDB05360
Set type: metabolite
Association: protein-metabolite associations by manual literature curation
Measurement: association by literature curation

Genes (30):
APOC2 CEL CES1 CPT1A CPT1B CPT2 DGAT1 DGAT2 GPAT3 LIPA LIPC LIPE LIPF LIPG LPL MGLL MOGAT1 MOGAT2 MOGAT3 MTTP P4HB PLB1 PLIN4 PNLIP PNLIPRP1
PNLIPRP2 PNLIPRP3 PNPLA2 PNPLA3 PNPLA4
